Organism: Caenorhabditis elegans
Source: Alliance of Genome Resources curated wild-type expression

Genes expressed here (47):
- srg-31 (Serpentine receptor class gamma-31): (Nematoda Life Stage, in situ reporter) PMID:29293491
- lgc-38 (Gamma-aminobutyric acid receptor subunit beta): (Nematoda Life Stage, in situ reporter) PMID:27740909
- ceh-58 (Homeobox domain-containing protein): (L4 larva Ce, expression assay) PMID:32814896
- flp-34 (FMRF-Like Peptide): (Nematoda Life Stage, in situ reporter) PMID:32576621
- unc-17 (Vesicular acetylcholine transporter unc-17): (Nematoda Life Stage, in situ reporter) PMID:26705699
- mec-1 (BPTI/Kunitz inhibitor domain-containing protein;CRE-MEC-1 protein;Papilin): (Nematoda Life Stage, in situ reporter) PMID:15572111
- unc-86 (Transcription factor unc-86): (L4 larva Ce, expression assay) PMID:32814896; (Nematoda Life Stage, immunohistochemistry) PMID:2257628; 1 more
- unc-9 (Innexin;Innexin unc-9): (Nematoda Life Stage, in situ reporter) PMID:19621339
- ceh-82 (Homeobox domain-containing protein): (L4 larva Ce, in situ reporter) PMID:32814896
- ppk-3 (1-phosphatidylinositol-3-phosphate 5-kinase): (Nematoda Life Stage, in situ reporter) PMID:17612406
- ceh-88 (Homeobox domain-containing protein): (L4 larva Ce, in situ reporter) PMID:32814896
- unc-32 (V-type proton ATPase 116 kDa subunit a 1): (Nematoda Life Stage, in situ reporter) PMID:11110798
- lin-41 (Protein lin-41): (Nematoda Life Stage, expression assay) PMID:35622497
- ceh-48 (One cut domain family member): (L4 larva Ce, in situ reporter) PMID:32814896
- egl-2 (Potassium voltage-gated channel protein eag): (Nematoda Life Stage, in situ reporter) PMID:10559392
- flp-14 (KHEYLRF-amide 4): (Nematoda Life Stage, in situ reporter) PMID:27855782
- ceh-100 (Homeobox domain-containing protein): (L4 larva Ce, expression assay) PMID:32814896
- srx-113 (7TM GPCR serpentine receptor class x (Srx) domain-containing protein): (Nematoda Life Stage, in situ reporter) PMID:33378642
- ceh-21 (Homeobox protein ceh-21): (L4 larva Ce, in situ reporter) PMID:32814896
- gcy-35 (Guanylate cyclase domain-containing protein;Soluble guanylate cyclase gcy-35): (Nematoda Life Stage, in situ reporter) PMID:15203005; (Nematoda Life Stage, in situ reporter) PMID:33378642; 1 more
- inx-7 (Innexin;Innexin-7): (Nematoda Life Stage, in situ reporter) PMID:19621339
- acr-5 (Acetylcholine receptor subunit alpha-type acr-5): (Nematoda Life Stage, in situ reporter) PMID:33378642
- ser-2 (G-protein coupled receptors family 1 profile domain-containing protein;Tyramine receptor Ser-2): (Nematoda Life Stage, in situ reporter) PMID:33378642
- cho-1 (High-affinity choline transporter 1): (Nematoda Life Stage, in situ reporter) PMID:26705699; (Nematoda Life Stage, in situ reporter) PMID:33378642
- odr-2 (Homolog of Odr-2 (Two);Protein quiver;Protein sleepless): (Nematoda Life Stage, in situ reporter) PMID:11139503
- lad-2 (Ig-like domain-containing protein;Neuroglian): (Nematoda Life Stage, immunohistochemistry) PMID:18195110; (Nematoda Life Stage, in situ reporter) PMID:18195110; 1 more
- php-3 (Homeobox protein php-3): (L4 larva Ce, expression assay) PMID:32814896; (Nematoda Life Stage, expression assay) PMID:35226663
- dop-1 (Dopamine receptor 1): (Nematoda Life Stage, in situ reporter) PMID:14568548
- ceh-38 (Homeobox protein ceh-38;One cut domain family member): (L4 larva Ce, in situ reporter) PMID:32814896
- srm-1 (Serpentine Receptor, class M): (Nematoda Life Stage, in situ reporter) PMID:29293491
- unc-53 (Adapter protein unc-53;Calponin-homology (CH) domain-containing protein): (Nematoda Life Stage, in situ reporter) PMID:12091307
- ceh-44 (Homeobox protein cut-like ceh-44): (L4 larva Ce, expression assay) PMID:32814896
- syg-2 (Nephrin;Synaptogenesis protein syg-2): (Nematoda Life Stage, in situ reporter) PMID:19341471
- ceh-30 (Homeobox protein ceh-30): (L4 larva Ce, in situ reporter) PMID:32814896
- ceh-89 (Homeodomain-only protein): (L4 larva Ce, expression assay) PMID:32814896
- inx-13 (Innexin): (Nematoda Life Stage, in situ reporter) PMID:19621339
- ceh-18 (Homeobox protein ceh-18;POU domain protein): (L4 larva Ce, in situ reporter) PMID:32814896
- unc-47 (Vesicular GABA transporter): (Nematoda Life Stage, in situ reporter) PMID:27740909
- ceh-41 (Homeobox domain-containing protein): (L4 larva Ce, in situ reporter) PMID:32814896
- ceh-39 (Homeobox protein ceh-39): (L4 larva Ce, in situ reporter) PMID:32814896
- ceh-74 (Homeobox domain-containing protein): (L4 larva Ce, in situ reporter) PMID:32814896
- daf-1 (Cell surface receptor daf-1): (Nematoda Life Stage, in situ reporter) PMID:10887089
- ahr-1 (Aryl hydrocarbon receptor protein 1): (Nematoda Life Stage, in situ reporter) PMID:15136141
- exc-7 (RRM domain-containing protein): (newly molted young adult hermaphrodite Ce, expression assay) PMID:32550450
- nob-1 (Homeobox protein nob-1): (L4 larva Ce, in situ reporter) PMID:32814896; (Nematoda Life Stage, in situ reporter) PMID:35226663
- exc-9 (Cysteine-rich protein 1): (Nematoda Life Stage, in situ reporter) PMID:18384766
- lim-4 (LIM/homeobox protein lim-4): (Nematoda Life Stage, in situ reporter) PMID:33378642

Structure: PLNL
Interneuron, associated with PLM
Identifier: WBbt:0004102
Parent terms: is a lumbar left ganglion neuron; is a PLN
